Organism: Caenorhabditis elegans
Source: WormBase anatomy annotations

Genes expressed here (4):
- ceh-34 (Homeobox protein ceh-34): WBPaper00037049
- cyp-33E2 (CYtochrome P450 family): WBPaper00038127
- lev-11 (Levamisole resistant protein 11;Tropomyosin;Tropomyosin isoforms a/b/d/f;Tropomyosin isoforms c/e): partial, WBPaper00004944
- prdx-2 (Peroxiredoxin prdx-2): WBPaper00046411

Structure: e1
pharyngeal epithelial cell, type 1.
Identifier: WBbt:0003718
Parent terms: is a pharyngeal epithelial cell; part of procorpus
